Disease: cryptorchidism
Species: Homo sapiens
Database: Alliance of Genome Resources disease annotations
Description: A developmental defect in which a TESTIS or both TESTES failed to descend from high in the ABDOMEN to the bottom of the SCROTUM. Testicular descent is essential to normal SPERMATOGENESIS which requires temperature lower than the BODY TEMPERATURE. Cryptorchidism can be subclassified by the location of the maldescended testis.
Identifier: DOID:11383
Synonyms: Abdominal Cryptorchidism; Bilateral Cryptorchidism; Cryptorchidism, Unilateral Or Bilateral; Cryptorchism; Inguinal Cryptorchidism; Undescended Testes
Parent terms: is a disorder of sexual development; is a testicular disease
Child terms with annotated genes: 3MC syndrome 2 (1); frontonasal dysplasia 2 (1)
Evidence codes: IAGP association of genotype and phenotype; IEA electronic annotation

Associated genes (23):
- ALPP (alkaline phosphatase, placental): implicated via orthology, IEA based on PHO8 (Sce)
- RXFP2 (relaxin family peptide receptor 2): implicated, IAGP PMID:12217959
- AR (androgen receptor): implicated, IAGP PMID:15472213; IAGP PMID:15757859
- CASP3 (caspase 3): marker via orthology, IEA based on Casp3 (Rno)
- STS (steroid sulfatase): marker via orthology, IEA based on Sts (Rno)
- GFER (growth factor, augmenter of liver regeneration): marker via orthology, IEA based on Gfer (Rno)
- GATA4 (GATA binding protein 4): implicated, IAGP
- HTRA2 (HtrA serine peptidase 2): marker via orthology, IEA based on Htra2 (Rno)
- ANXA5 (annexin A5): marker via orthology, IEA based on Anxa5 (Rno)
- MSX1 (msh homeobox 1): marker via orthology, IEA based on Msx1 (Rno)
- NGF (nerve growth factor): marker via orthology, IEA based on Ngf (Rno)
- INSL3 (insulin like 3): implicated via orthology, IEA based on Insl3 (Mmu) | implicated, IAGP PMID:12601553; IAGP
- ALPL (alkaline phosphatase, biomineralization associated): implicated via orthology, IEA based on PHO8 (Sce)
- HOXD13 (homeobox D13): implicated, IAGP PMID:17216618
- ALPG (alkaline phosphatase, germ cell): implicated via orthology, IEA based on PHO8 (Sce)
- ADAMTS16 (ADAM metallopeptidase with thrombospondin type 1 motif 16): implicated via orthology, IEA based on Adamts16 (Rno)
- IGF1R (insulin like growth factor 1 receptor): marker via orthology, IEA based on Igf1r (Rno)
- ESR1 (estrogen receptor 1): marker via orthology, IEA based on Esr1 (Rno)
- HSF1 (heat shock transcription factor 1): marker via orthology, IEA based on Hsf1 (Rno)
- FAS (Fas cell surface death receptor): marker via orthology, IEA based on Fas (Rno)
- KDM5A (lysine demethylase 5A): marker via orthology, IEA based on Kdm5a (Rno)
- SYNE2 (spectrin repeat containing nuclear envelope protein 2): implicated via orthology, IEA based on Syne2 (Rno)
- ALPI (alkaline phosphatase, intestinal): implicated via orthology, IEA based on PHO8 (Sce)

Further genes annotated to more specific terms (2):
- ALX4 (ALX homeobox 4)
- COLEC11 (collectin subfamily member 11)
